Disease: deafness-lymphedema-leukemia syndrome
Species: Homo sapiens
Database: GenCC gene-disease validity submissions
Identifier: MONDO:0013540

Genes (1):
- GATA2 (GATA binding protein 2): strong (autosomal dominant, Genomics England PanelApp); strong (autosomal dominant, Labcorp Genetics (formerly Invitae)) PMID:21670465 PMID:23223431; definitive (autosomal dominant, G2P) PMID:2543925 PMID:20803646
